WAY-310288
Homo sapiens, Probes & Drugs

Targets (7):
- ALDH1A1 (aldehyde dehydrogenase 1 family member A1): biochemical pActivity 4.55
- AMPC: biochemical pActivity 4.05
- KDM4E (lysine demethylase 4E): biochemical pActivity 4.5
- KMT2A (lysine methyltransferase 2A): biochemical pActivity 4.55
- POLB (DNA polymerase beta): biochemical pActivity 4.8
- RAD52 (RAD52 DNA repair protein): biochemical pActivity 5.81
- RORC (RAR related orphan receptor C): biochemical pActivity 5.0
